# Choroideremia ORPHA:180

Organism: Homo sapiens
Source: Enrichr library Orphanet Augmented 2021
Set type: genes associated with a disease
Resource: http://www.orphadata.org/

Genes (101):
AFF4 AKAP11 ANKIB1 ANKRD13C APPL1 ARFGEF2 ARL13B ASCC3 ATE1 ATP6V1C1 BBX BDP1 BLTP3B CDC27 CDC73 CEP170 CFAP97 CHD9 CHM CLOCK COG6 CPLANE1 CPSF2 CSNK1G3 CUL5
DMXL1 DNAJB14 DNAJC24 DNM1L DPP8 EEA1 EFR3A ERCC6L2 ERGIC2 EXOC5 FER FERRY3 FKTN FNDC3A GPATCH2 GTF2A1 HSPA13 IBTK LARP4 LIN7C LTN1 MED13 MFAP3 MIB1 MIGA1
MKLN1 NEK1 OSBPL8 PCNX4 PIK3C2A POLK RAB11FIP2 RAB3GAP1 RAB3GAP2 RC3H2 RLIM ROCK2 RPS6KC1 RUFY2 SCAMP1 SCYL2 SEC23A SKIC3 SLC25A46 SLC30A9 SLC4A7 SMARCAD1 SNX13 SRFBP1 TAF2
TAOK1 TMEM106B TMEM184C TMTC3 TNPO1 TRIM23 TRIP11 TTC33 UBA6 UBR1 USP33 USP37 USP45 VEZT VPS50 WASHC4 WDR44 YTHDF3 ZBED6 ZBTB41 ZFR ZFYVE16 ZMYM4 ZNF148 ZNF644
ZZZ3
